glucocorticoid-induced osteoporosis
Homo sapiens, Alliance of Genome Resources disease annotations

An osteoporosis caused by chronic glucocorticoid use. Glucocorticoids impair the replication, differentiation and function of osteoblasts and induce the apoptosis of mature osteoblasts and osteocytes; the also favor osteoclastogenesis leading to an increase in bone resorption.

Identifier: DOID:0060343
Parent terms: is a osteoporosis
Evidence codes: IEA electronic annotation

Associated genes (1):
- RUNX2 (RUNX family transcription factor 2): marker via orthology, IEA based on Runx2 (Rno)
